Disease: microvillus inclusion disease
Species: Rattus norvegicus
Database: Alliance of Genome Resources disease annotations
Description: A congenital diarrhea characterized by onset of intractable life-threatening watery diarrhea during infancy, lack of microvilli on the surface of enterocytes and occurrence of intracellular vacuolar structures containing microvilli that has material basis in homozygous or compound heterozygous mutation in the MYO5B gene on chromosome 18q21.
Identifier: DOID:0060775
Synonyms: congenital familial protracted diarrhea with enterocyte brush-border abnormalities; congenital microvillous atrophy; congenital microvillus atrophy; Davidson disease; DIAR2; diarrhea 2 with microvillus atrophy
Parent terms: is a autosomal recessive disease; is a congenital diarrhea; is a glycoproteinosis; is a Malabsorption Syndromes
Evidence codes: IEA electronic annotation

Associated genes (4):
- Cdc42 (cell division cycle 42): implicated via orthology, IEA based on Cdc42 (Mmu)
- Myo5c (myosin VC): implicated via orthology, IEA based on MYO4 (Sce)
- Myo5b (myosin Vb): implicated via orthology, IEA based on MYO4 (Sce), MYO5B (Hsa), Myo5b (Mmu), myo5b (Dre)
- Myo5a (myosin VA): implicated via orthology, IEA based on MYO4 (Sce)
